Gene list: Variola virus sulfhydryl oxidase (gene: E10R)
Species: Homo sapiens
Database: Enrichr library Virus-Host PPI P-HIPSTer 2020
Set type: human proteins that interact, or are predicted to interact, with a virus or viral protein
Resource: http://phipster.org/

Genes (54):
APP, ARF6, ARFIP2, ARL11, ARL2, ATM, BAG3, BRD4, CDK2, CTNNB1, DST, DYNC1H1, EEF2K, EP300, ESR1, EZR, FER, GFER, GRB2, GRK2, HDAC1, HSPA4, MSN, PALS1, PSMD1,
RAB5A, RAD23B, RPL13, RXRA, SFN, SMARCA4, SRC, ST13, ST13P4, STAT1, STAT3, SUMO2, SYNCRIP, TAF1, TAP2, TNFRSF21, TRIM28, TTC13, TTC6, UBC, UBD, UPK1A, VARS1, YWHAB, YWHAE,
YWHAG, YWHAH, YWHAQ, YWHAZ
